microRNA set: Heca
Species: Mus musculus
Database: miEAA, miRTarBase mature

microRNAs (3):
mmu-miR-186-5p, mmu-miR-541-5p, mmu-miR-664-3p
